negative regulation of release of cytochrome c from mitochondria
Macaca mulatta, Gene Ontology annotations

Any process that decreases the rate, frequency or extent of release of cytochrome c from mitochondria, the process in which cytochrome c is enabled to move from the mitochondrial intermembrane space into the cytosol, which is an early step in apoptosis and leads to caspase activation.

Identifier: GO:0090201
Parent terms: is a negative regulation of organelle organization; is a regulation of release of cytochrome c from mitochondria; is a negative regulation of apoptotic signaling pathway
Regulates: negatively regulates release of cytochrome c from mitochondria
Aspect: biological process
Evidence codes: IBA biological aspect of ancestor; IEA electronic annotation; ISS sequence or structural similarity

Genes annotated directly (2):
- NOL3 (nucleolar protein 3): involved in, IBA; IEA
- IFI6 (interferon alpha inducible protein 6): involved in, IEA; ISS

Genes annotated directly: involved in, IEA (13):
AKT1 FXN GHITM GPX1 HGF IGF1 OPA1 PARL PPIF PRELID1 PRKN PSMD10 TRIAP1
